Organism: Homo sapiens
Source: ChEA3 tissue library, liver
Content: genes co-expressed with the factor in samples of this tissue

Co-expressed genes (300):
NEIL1, PLA2G4B, TRPV1, MUM1, CHRD, PNPLA7, MST1P2, CCDC17, LCN12, MST1, HDAC6, FAM193B, WASH2P, ECHDC2, DMAP1, CDK5RAP3, FTCD, SPG7, ENGASE, MLXIPL, SPOUT1, PAN2, JMJD7-PLA2G4B, OXER1, SELENOO,
PILRB, MST1L, RUSF1, CDK10, WDR59, ANKRD24, GLYCTK, SNRNP70, TAF1C, SFXN5, SPSB3, ABCD4, SLC17A9, NAXD, FAAH, SLC6A13, GCGR, WASH6P, HDHD3, CRIPAK, SKIC2, ARFGAP2, CXXC1, IL11RA, STPG3,
TMEM198B, RXRB, PLIN5, TBC1D17, RBM6, MAN2C1, SEC31B, ZNF76, CDK11A, AGXT, ARHGEF10L, SCNN1D, ACAD10, HEXD, ACAA1, ACOX2, ACADVL, TUBGCP6, DHRS1, CLASRP, GSDMB, GALT, HDAC10, CRY2, SH2B1,
D2HGDH, ZNF276, RAB17, RP11-231C14.4, PPP6R2, KLC4, PROC, RANBP10, CHAD, BDH1, AMT, FAM229A, SLC39A5, GTF2IP20, CENATAC, FOXRED1, NR1H3, GGA1, CYP4F12, AC093838.4, PEX6, ZXDC, EXOC3L4, GPT, KAT2A,
RFNG, PLXNB1, ABCG5, CCS, TTC31, ADAMTS13, PER1, ADHFE1, HGFAC, TP53I13, INO80E, CSAD, HAPLN4, ATG4B, GBA2, TUT1, HPN, RECQL5, DGLUCY, IL27, CLSTN3, SLC25A42, LRRC75B, LPIN3, SAT2,
GRIPAP1, AMY2B, SS18L1, AKAP17A, ZFYVE19, LRP5L, PCSK4, CCNL2, PTOV1, AKAP8L, ZNF444, THNSL2, ACBD4, CHRNA4, PROZ, RP5-966M1.6, SERPINF2, RSAD1, ZACN, ATG16L2, INTS11, TAFAZZIN, PRODH2, ZNF513, GET4,
TMEM175, FCSK, LIMS2, UBAP1L, FO538757.1, MPND, TMPRSS6, STRCP1, WASH3P, NSUN5P1, C3P1, ABCC6, F12, POLM, IL17RC, SLC66A2, SEMA6C, CPT1B, PRSS53, TTC38, DNAH1, MTG1, SLC27A5, IFFO1, CBX7,
PARP3, TEPSIN, YJU2B, SLC2A4RG, UROC1, ASGR1, FAHD2A, TMEM25, RP11-203F10.1, SCRN2, TYK2, SCARF1, PLA2G6, CIRBP, ASPG, GOLGA8B, GUSB, CLDN14, ACCS, TNS2, RGL3, OGDHL, LCAT, CALML6, AGAP6,
VPS9D1, NXF1, SIRT3, EML3, CAPN12, CROCC, NAGS, GOLGA2P5, TOP3B, NIT1, CEACAM19, PRR22, VARS2, HAAO, CTDSP1, AHSA2P, PALM3, FHIP1B, SLC6A16, RNF207, PPP1R1A, GIGYF1, CDK3, LDHD, LUC7L,
PPP1R12C, GCKR, ARAF, HAGH, CLK2, GPS1, RP11-949J7.8, PHAF1, ZNF862, CHKB-CPT1B, PPIL2, NECAB2, MYL5, IGHMBP2, DNHD1, PABPC1L, PHF8, SHC2, METTL25B, PTH1R, ATF7IP2, CEP164, TNFRSF14, VXN, NISCH,
TRIM66, PABPN1, KLHDC4, PHLDB3, TBC1D3L, AZGP1P1, CES3, TMEM150A, SUOX, TMEM143, ZNF692, SRRT, LTK, SCAP, RGS14, AFMID, PDCL3P4, PMM1, HEMK1, GOLGA6L4, GTF2H4, RFPL4A, EGFL8, DBH, FBXO44,
MIB2, PCYT2, SLC22A7, CCER2, NRBP2, ANKZF1, ASGR2, EPHX2, PHYKPL, GPRC5C, UPB1, SLCO2B1, CHKA, SLC25A38, PITPNM2, APBB3, ZNF788P, RORC, DCAF8, LMNTD2, TPCN2, PDE4DIPP1, NADK, C2orf72, ADCK5

Transcription factor: ZBTB48 (zinc finger and BTB domain containing 48)
